GO term: tRNA (cytidine(4)/adenine(4)-2'-O-ribose)-methyltransferase activity
Species: Rattus norvegicus
Database: Gene Ontology annotations
Description: Catalysis of the reaction: cytidine(4) in tRNA + S-adenosyl-L-methionine = 2'-O-methylcytidine(4) in tRNA + S-adenosyl-L-homocysteine + H+. Acts on  cytidine(4) on tRNAPro and tRNAGly(GCC), and on adenosine(4) in tRNAHis.
Identifier: GO:0140386
Parent terms: is a tRNA (adenine) methyltransferase activity; is a tRNA (cytidine) methyltransferase activity
Aspect: molecular function
Evidence codes: IEA electronic annotation

Genes annotated directly (1):
- Trmt13 (tRNA methyltransferase 13): enables, IEA
